Organism: Homo sapiens
Source: DSigDB
Evidence: PubChem bioassay activity

Targets (6):
- PPARG (peroxisome proliferator activated receptor gamma): Potency 0.473 uM
- ESR1 (estrogen receptor 1): Ratio Potency (uM) 0.213138 uM; Potency 3.378 uM; Potency 13.3332 uM
- NR1H4 (nuclear receptor subfamily 1 group H member 4): Potency 1.4959 uM
- AR (androgen receptor): Potency 0.674 uM
- TDP1 (tyrosyl-DNA phosphodiesterase 1): Potency 0.1334 uM; Potency 0.1679 uM
- NFE2L2 (NFE2 like bZIP transcription factor 2): Ratio Potency (uM) 1.05901 uM

Compound: mycophenolate mofetil
